Disease: Treacher Collins syndrome 3
Species: Danio rerio
Database: Alliance of Genome Resources disease annotations
Description: A Treacher Collins syndrome that has material basis in compound heterozygous mutation in the POLR1C gene on chromosome 6p21.
Identifier: DOID:0080791
Synonyms: Mandibulofacial Dysostosis, Treacher Collins Type, Autosomal Recessive; TCS3
Parent terms: is a autosomal recessive disease; is a Treacher Collins syndrome
Evidence codes: IEA electronic annotation

Associated genes (1):
- polr1c (RNA polymerase I and III subunit C): implicated via orthology, IEA based on POLR1C (Hsa)
